Organism: Homo sapiens
Source: Harmonizome dataset NURSA Protein-Protein Interactions
Set type: interacting protein
Association: protein-protein associations by co-occurrence of proteins in complexes recovered using IP-MS
Measurement: protein complex by immuno-precipitation followed by mass spectrometry

Genes (4):
STRN, CTTNBP2NL, STRN4, STRN3

Set: MOB4
MOB family member 4, phocein. This gene was identified based on its similarity with the mouse counterpart. Studies of the mouse counterpart suggest that the expression of this gene may be regulated during oocyte maturation and preimplantation following zygotic gene activation. Alternatively spliced transcript variants encoding distinct isoforms have been observed. Naturally occurring read-through transcription occurs between this locus and the neighboring locus HSPE1.[provided by RefSeq, Feb 2011] (NCBI Entrez Gene Database, 25843)
Link: http://www.ncbi.nlm.nih.gov/gene/25843
